Organism: Homo sapiens
Source: Enrichr library lncHUB lncRNA Co-Expression
Set type: genes whose expression correlates most with the named gene across public RNA-seq samples
Resource: https://amp.pharm.mssm.edu/lnchub/

Genes (100):
ABHD1, ADPRM, ALKBH7, ARIH2OS, BAD, C11orf52, C11orf71, C1orf50, CCDC142, CCDC159, CCS, CDPF1, CHCHD5, CLDND2, COPRS, COPS9, COQ6, CUTA, CYB5D2, DCXR, DGCR6L, DHRS4L2, ECHS1, ECI2, EDF1,
EIF4EBP3, ELAC1, ELP6, ENDOG, ETFB, FAAH, FDX2, FIS1, FKBP2, FMC1, GATD3, GATD3B, GCAT, HINT2, HSCB, INO80B-WBP1, LAMTOR4, LENG9, LRTOMT, MBLAC1, MCAT, MDP1, MGMT, MICOS13, MMAB,
MPND, MRPL27, MRPL53, MRPL54, MYL5, NAA38, NDUFA11, NDUFA13, NDUFA2, NDUFAF8, NDUFB1, NDUFB10, NSMCE1, NUDT16L1, OCEL1, PAOX, PET100, PEX11G, PEX39, PIGH, PMVK, PRADC1, RNASEH2C, RPS19BP1, SAT2,
SCRN2, SDSL, SIL1, SMDT1, SPATA24, STX5, SURF1, SWI5, TCTA, TFPT, TMEM205, TMEM219, TMEM256, TMEM42, TRAPPC6A, TXNRD2, TZMP1, UQCC3, UQCC5, WBP1, XTBD1, YBEY, ZFAND2B, ZNF593, ZNF784

Gene list: RTCA-AS1
